microRNA set: Pcdh8
Species: Mus musculus
Database: miEAA, miRTarBase mature

microRNAs (3):
mmu-miR-34b-5p, mmu-miR-362-5p, mmu-miR-9-5p
